Microphthalmia
Homo sapiens, Harmonizome dataset DisGeNET Gene-Disease Associations

Link: https://www.disgenet.org/browser/0/1/0/C0796016
Set type: disease
Association: gene-disease associations curated from genetic association studies
Measurement: genetic association by data aggregation from genome-wide association and other genetic association studies

Genes (77):
ABCB6 ALDH1A3 ARHGAP1 ARHGAP4 ARHGAP6 BCOR BIRC5 BMP4 C12orf57 CASP9 CD6 CDK4 CLCN4 COX7B DDIT3 ERG EWSR1 FAT1 FFAR4 FUS GDF3 GDF6 GLI1 GOLPH3 HCCS
HMGB3 HSP90AA1 IL24 INTS1 LAMB3 LRBA MAB21L2 MET MFRP MMP2 NAA10 NAT10 NDUFB11 NFIC NHS OTC OTX2 PAX6 PIK3CA PIK3CB PIK3CD PIK3CG PORCN PPARG PRG4
PRSS56 RARB RASA1 RAX RBP4 RET SERPINE1 SHH SIX6 SMUG1 SNX3 SOAT1 SOX2 SRY STARD13 STRA6 TENM1 TENM3 THBS2 THPO TP53 VAX1 VPS13A VSX2 WNT1
XK YAP1
